Gene list: MP_ABNORMAL_KIDNEY_PHYSIOLOGY
Species: Mus musculus
Database: MSigDB 2026.2.Mm, Mammalian Phenotype Ontology
Description: any functional anomaly and/or activity of either of the two excretory organs that filter wastes (especially urea) from the blood and excrete them and water in urine
Exact source: MP:0002136

Members (387):
4933425B07Rik, AA467197, Abca1, Abcc2, Abcg2, Ace, Actn4, Adcy3, Adcy6, Adm, Adora1, Adora3, Agt, Agtr1a, Agtr2, Agxt, Ak6, Akr1a1, Akr1b1, Alms1, Ank1, Apcs, Aprt, Aqp1, Aqp11,
Aqp2, Aqp3, Aqp4, Aqp7, Arhgdia, Arid5b, Ash1l, Asl, Atp6v1b1, Avpr2, B4galt1, Bag6, Bcl2, Bcl2l11, Bdkrb2, Bicc1, Bloc1s4, Bloc1s6, Braf, Bsg, Bsnd, C1galt1, C1qa, C3, C4b,
Cacna2d2, Car2, Cav1, Ccni, Ccr1, Ccr2, Ccs, Cd151, Cd1d1, Cd2ap, Cd300lb, Cd44, Cd59a, Cd72, Cdkn1a, Cebpb, Cfh, Cfhr1, Clcn5, Clcnkb, Cldn16, Cldn17, Cldn2, Cldn4, Clec2h,
Clic5, Cltrn, Col2a1, Col4a1, Col4a3, Col4a4, Col4a5, Colec11, Coro1a, Cr1l, Crim1, Cx3cr1, Cxcr3, Cxcr4, Cybb, Cyp19a1, Cyp2c23, Cyp2j5, Cyp4a10, Cyp4a14, Dapk1, Dcn, Dmp1, Dnase1, Drd5,
Dsel, Dspp, Dtnbp1, Dtx1, Dusp22, E2f2, Efs, Emcn, Ercc1, Ermp1, Esr1, F2rl1, Fah, Fam210b, Fan1, Fas, Fasl, Fat4, Fcgr2b, Fen1, Fgf23, Fgfrl1, Fgl2, Foxc2, Foxi1,
Foxo3, Fryl, Fxyd4, Gadd45a, Gadd45b, Galc, Galnt3, Gas6, Gata5, Gdnf, Gen1, Glis2, Gnb1l, Gne, Golm1, Gpr132, Gpr4, Gpr68, Gpx7, Grhpr, Grk6, Grm1, Grn, Gstk1, Gstz1,
Guca2b, Gucy2g, Hells, Hgsnat, Hmox1, Hnf1a, Hnrnpd, Hoxb3os, Hp, Hps1, Hps5, Hpx, Hr, Hspa1b, Hspa4l, Htr3a, Ifih1, Ifng, Ighm, Ikzf3, Il12rb2, Il1r1, Il4, Ins2, Invs,
Itga1, Kcnj1, Kcnk1, Kcnk5, Kcnma1, Kcnmb1, Kctd1, Kirrel1, Kit, Klhl2, Lactb, Lama5, Lamb2, Lamc1, Lat, Lepr, Lgals3, Lgmn, Lgr4, Lin7c, Lpin1, Lpin3, Lpo, Lrba, Lrpap1,
Lrrc55, Lrrk2, Lyn, Maf, Mafb, Magi2, Man2a1, Map3k14, Map3k15, Mark2, Mas1, Mdk, Mep1b, Met, Metrnl, Mfge8, Mgat2, Mir204, Mir21a, Mir379, Mitf, Mks1, Mmp14, Mmut, Mocos,
Mocs2, Mpv17, Mta2, Mtss1, Mtus1, Myd88, Myo1e, Myo9a, Nek8, Nfat5, Nfe2l2, Nmnat2, Nos1, Nos2, Nos3, Notch2, Nox4, Nphp1, Nphp3, Nphs1, Nphs2, Nppa, Nr3c2, Nt5e, Orm2,
Osr1, Parp1, Pax2, Pdcd1, Pde1a, Pdgfrb, Pdss2, Pex2, Pgm3, Phex, Pik3c2a, Pip4k2c, Pja2, Pkd1, Pkd2, Pkhd1, Pkn1, Pla2g6, Plcg2, Polb, Pou3f3, Prdx6, Prkag2, Prkcd, Psap,
Ptger3, Ptgs1, Ptgs2, Ptpn22, Ptprc, Ptpro, Rasgrp1, Rassf5, Rc3h1, Relb, Ren1, Ret, Rgs4, Rhcg, Ro60, Rpl22, Rragc, Rrm2b, Scarf1, Sctr, Scube3, Serpina3k, Serpine1, Sgk1, Sgpl1,
Sh3yl1, Sirt1, Slc12a1, Slc12a3, Slc12a7, Slc13a1, Slc14a1, Slc14a2, Slc15a2, Slc19a3, Slc22a12, Slc22a5, Slc23a1, Slc26a1, Slc26a6, Slc26a7, Slc2a9, Slc3a1, Slc4a1, Slc4a4, Slc4a5, Slc4a8, Slc4a9, Slc5a1, Slc5a10,
Slc5a2, Slc6a18, Slc6a19, Slc7a9, Slc9a3, Smad3, Socs1, Sostdc1, Spta1, Sptb, Stat4, Sucnr1, Sugct, Syk, Tal1, Tank, Tfap2b, Tgfb1, Thbs1, Tiparp, Tlr2, Tlr4, Tlr7, Tlr8, Tmem174,
Tnfaip2, Tnfaip3, Tnfrsf13b, Tnip1, Tnnt3, Tns1, Tns2, Top3b, Tpi1, Traf3ip2, Trex1, Trp63, Trpv1, Trpv5, Tulp3, Tusc2, Txnip, Umod, Unc93b1, Uox, Upk1a, Upk3a, Vav2, Vav3, Vegfa,
Vps33a, Was, Wdpcp, Wdr83, Whamm, Wipf1, Wnt4, Wt1, Wwtr1, Xdh, Zfp950, Zmym2
